# mitochondrial unfolded protein response

Organism: Mus musculus
Source: Gene Ontology annotations
Aspect: biological process
Evidence codes: IBA biological aspect of ancestor; IEA electronic annotation; ISO sequence orthology; ISS sequence or structural similarity

The series of molecular signals generated as a consequence of the presence of unfolded proteins in the mitochondrial matrix; results in transcriptional upregulation of nuclear genes encoding mitochondrial stress proteins.

Genes annotated directly (2):
- Hspd1 (heat shock protein 1 (chaperonin)): involved in, IBA
- Abcb10 (ATP-binding cassette, sub-family B member 10): involved in, ISS; IEA; ISO

Identifier: GO:0034514
Synonyms: mtUPR
Parent terms: is a cellular response to unfolded protein
